SNUC5
Homo sapiens, Harmonizome dataset DepMap CRISPR Gene Dependency

cell line derived from large_intestine (Cancer Cell Line Encyclopedia)

Link: https://depmap.org/portal/cell_line/ACH-000970
Set type: cell line
Association: gene-cell line associations by sensitivity of cell line to gene knockdown
Measurement: relative cell proliferation

Genes (883):
DZIP3, FDCSP, TMEM60, STAMBPL1, PIBF1, GRAMD1C, TMEM253, C6, SLC9C1, ODAM, IL7, SMIM19, BTLA, ZDHHC13, CRISP3, SERPINB4, PHETA2, S100G, RETNLB, ANTXR2, RAB28, ACSM3, AS3MT, CPNE8, EPGN,
AKR1C3, CCPG1, PROK2, SLC9A2, RNLS, KDELR3, WFDC11, ADGRG4, ZNF514, FAM187B, SMIM15, LYRM7, SAT2, GPALPP1, MS4A2, ST6GALNAC3, DNAI4, UBE2Q2, NEK2, DNAJA4, LRRC72, EMB, CLDN8, ZNF709, ZNF33B,
REEP3, STXBP4, SNX2, PRG2, ANGPTL3, TAS2R43, CD47, PDE4D, CDKL2, TRMT10B, PRIMPOL, MGAT4A, CERS5, FYN, DEFB118, ADGRG7, ZSWIM2, NT5C3A, PDCL2, DNAH12, PRDX3, RSPO3, ZDHHC7, GBP5, IL23A,
CLIC5, C12orf60, SPMIP10, ZNF420, SERTM1, MRAP2, TBL2, PMP2, TAS2R8, NUDT15, CCDC102A, MMP19, HYCC2, CR2, C8orf34, TDO2, APEX1, TMPRSS11A, ZNF566, THNSL1, KCNK5, PKD2L2, ZNF534, A2M, BTC,
PAK3, TCF20, TOB1, ZNF846, FUT8, HIGD1A, SFTPD, ATP1B1, CD1B, CILP2, SAMD9L, GPR82, PEX3, B9D1, CPNE3, EFCAB14, ST3GAL6, PCDH9, FTO, RIT2, PDX1, DEFB121, ENTHD1, IL1R2, CRY2,
ITLN1, DMTF1, ZNF2, CRLF1, CNTN3, SAXO5, EXD1, DZIP1, GARNL3, TMIGD3, TMEM50A, BLOC1S2, RPEL1, HEPACAM2, HELLS, UBE2L6, NPFF, GPATCH8, ALX1, ZNF669, AP3M1, PRKAA2, CYSTM1, ZBTB41, IFNGR1,
KITLG, RNF149, P2RY14, ZNF770, FMR1, TPST1, KRT85, ITPRIPL1, FNBP1, ZNF136, AOC2, CIDEB, PRKAG1, CCDC158, NPFFR2, TSBP1, CSAG1, TNFRSF19, DUOX1, FXYD6, UNC13C, BTBD18, OSBPL11, HEG1, SEC24B,
SNTG1, E2F5, SERPINA12, HINT1, PNP, KCNRG, KIF13B, ORMDL2, IFT27, COXFA4L2, MROH9, CD200R1L, SLC7A4, NME9, PTPRJ, DUSP2, RPGRIP1, TMTC3, DUS2, PLK2, REG4, TLCD4, VNN1, TCEAL3, STYXL1,
WRN, PDE6D, MAGEB2, FKBP3, TSEN15, IL17A, DAPK2, CCL18, LY6G5B, ZNF563, LARP7, TBC1D30, SLC6A5, PPP3R2, ENOPH1, SPOPL, LIX1L, ZNF860, IL32, C6orf62, USB1, OMD, PLCL2, TRMT1, SYNRG,
TRMT10A, GLT8D1, IL6, SCAF11, DEFB124, GCDH, CFAP97D1, GOLM2, GRIN2C, LYRM2, IL18RAP, TRAM1, HMGXB4, ILDR1, ACCSL, ZSWIM7, RABL2B, TEX101, BTN3A2, SFTPA1, ANO3, DHRS2, RUFY3, PRR16, SYP,
CEP290, PCDHB5, DMXL1, ZNF528, SUCNR1, CLINT1, CNGA3, TES, ABHD12B, KCNC1, KRT3, ZNF480, TMEM89, UQCC5, GDF3, ALKBH6, FAS, TAB1, NME5, IQCF2, FAM178B, PYY, JKAMP, FASTKD1, GNG12,
IMPG2, HNRNPUL1, GCA, TAS2R42, RNASE9, NMU, BGN, SLC24A1, AIFM3, KANK2, NUFIP2, OPN1SW, TMEM232, SNX13, SULT1C2, STAR, SMIM5, ARHGAP12, ALDH3A1, FAM204A, DCDC1, DMGDH, ZNF233, HP1BP3, SNX6,
ACADM, KCNJ3, AZIN2, MYH2, RGS20, PDE4A, MS4A6E, USP12, RFX8, XPNPEP2, RNF170, PEX11G, PLA2G7, IL1A, COL4A5, IL19, OLA1, SPINK2, SPZ1, CNPY4, RCAN2, GPR107, ZNF250, ABCB4, GALNTL5,
PHF1, ARL14EP, DNAAF19, TMEM94, INKA1, SLCO5A1, IRAK3, PLEKHG4, DCT, PCYOX1, EZR, KRT32, THAP7, ZNF681, SYCP1, CDO1, UFSP1, GAS7, TEX9, SAV1, NPTXR, ANKS3, BEST4, GJC3, ZNF394,
ANKRD18A, PPP1R1B, ARL4A, NKG7, ANGPTL7, SLC12A7, CACNA2D2, TMEM35A, GPM6B, FOXA3, CFAP299, CDADC1, ENTPD6, MTRES1, MAL, TMEM91, AREG, STX8, BCL2L13, SAMD8, PUS7, IL18R1, PRKG1, FAM185A, PRR5L,
FHL2, WDR5B, TEX46, TMEM88, RBIS, ZNF69, DPEP2, VAMP4, HIPK3, LYL1, LCT, GDPD4, RGS1, SELENOP, MACROD2, ZNF627, BORCS5, BTG4, WFDC10A, ZSWIM1, IL17RB, PBDC1, ARF3, HMOX1, GCC2,
TSACC, CXCL2, GNG13, PLAC8, F2RL2, ASRGL1, S100A4, FBXO4, ANKRD1, DEGS1, FRA10AC1, STARD6, ITPRIPL2, NSUN3, KRTAP23-1, PWWP3B, SLC25A44, NCEH1, SCAF4, RNASE7, STYX, CCNB1IP1, TMEM87B, CHRNA2, LMBRD1,
PTP4A1, CREB3L3, GSK3B, CIMIP4, CD4, LRP3, CLEC12A, LDHAL6A, CCR4, SLFN14, MGAT4C, AKAP3, SLC25A31, LACRT, GALK2, TMPRSS15, TAAR2, NRBF2, ANXA4, FZR1, TSHR, MPZ, PJVK, MINPP1, SMIM22,
SLC7A3, APOL1, HDIP1, IL9, OTOF, SERPINI1, CDH7, ECRG4, ARHGEF15, ACE2, TNS2, SLC30A5, TCL1B, PHF7, KIF4B, C9orf153, GLS, FBXO34, KRT9, SULT1E1, TET2, SYT16, AP2B1, RIF1, KCNJ16,
MAP3K12, RAD54B, ZNF451, AP4E1, TMEM14A, PAH, GJB2, GABRR1, RASSF3, SNX10, P2RY13, ACTBL2, REEP5, SUN2, ZNF101, CLEC4D, KDELR1, QTRT1, EIF4H, SSBP2, BBS5, GLI1, S100A13, FAHD2B, GJD3,
APOF, RABAC1, APOC2, GCAT, ACOX1, ACKR1, DNAJB9, TSPAN15, GOLGA1, TM6SF2, RABGAP1L, GARIN2, PTPDC1, CBX3, ATP1B2, ARPC1B, TCN1, FNDC8, HBEGF, ITIH4, LNPEP, EPX, HNRNPD, MDH1, IER2,
EPB41L4A, PDIA5, NIPSNAP2, GML, CDCA2, FAM124B, RPS6KA1, TMEM59L, RDM1, CATSPERG, ZKSCAN5, SNX7, ARHGAP29, RCN1, KLHDC8B, CMTM1, PEX13, TXNRD2, ZBTB43, RANBP3L, RIOK3, SULT1C4, TMEM106B, IGFL3, KLLN,
PSD4, ZFAND2A, LRRC71, SPIRE1, FGGY, TPPP2, CCNB3, AMBN, KLHL15, ZNF792, LDLR, LRIT2, OAZ2, EZH1, SNCG, ZNF234, PPFIBP1, ATP1A2, SELENOK, GGA3, ENTPD4, CATSPER4, PPP1R35, PDE1C, LIG1,
CRH, ARMC2, YJEFN3, GDF9, HAPLN4, GPR39, AQP10, ZNF486, ITGA2B, ELAPOR2, ARHGEF9, GRAMD1A, CDR2L, MYO3B, ELOVL2, CARD8, DCBLD2, C17orf75, PGLYRP1, NANP, SEMA4A, FAM229B, ZNF334, GSTA3, CRHBP,
TMEM95, DPCD, SAMD13, GUCA1C, OTUD7A, SPATA17, CD300LF, CCT6B, IL33R, ZDHHC16, TTC12, HMSD, EID2, GUCA2A, NUCB2, CETN3, PDE1A, TMEM135, DCAF17, MDC1, DLX4, CHCHD7, E2F7, ASZ1, LNP1,
FBXL20, MSRB3, MAPK1IP1L, BORCS8, HSPBAP1, PTPN4, TSSK2, PRDX2, CRABP2, PABPC1L, DNAJB14, SPARCL1, GDAP1, CCDC73, SMIM2, UPK1A, NECTIN2, BOLA1, MAST2, PIGP, HAGH, MTMR11, MAST1, CPSF4L, BDH2,
TOR1AIP2, SLC5A7, OAZ3, HERC5, U2AF1L4, RNF121, SLC6A9, SANBR, PROS1, FHL5, G6PC1, ESCO2, TAF9, KATNAL1, GPATCH1, PABPC4, PGCKA1, ZNF841, SSC4D, DEFB116, FNDC3A, KCNT2, OSBPL1A, ALG6, DMAC2L,
ENAM, BLOC1S1, ATP6V0D2, CTBS, DBI, RAB27A, ETHE1, CKM, ZNF79, FAM162A, ATP6V1B1, SPEM1, DIP2B, INSC, FAM9B, CAMK2D, SHFL, LZTR1, REEP2, RAB34, B3GALT2, IFNAR2, NCR2, ATM, KRTAP6-1,
DEPDC1, SORD, GNG3, PGAP4, TNKS2, ZWILCH, CGRRF1, AZIN1, CFAP92, NSMCE4A, BAIAP2L1, MTCH2, PBXIP1, APBB3, XCR1, FUS, RFXANK, RAD50, SNX5, ACOT13, LEMD3, UBE2D4, OSCP1, IPO5, IL38,
IL2, RNF212, EPB41L5, ARHGAP15, ASH2L, COXFA4L3, RBMS3, TIMM17A, KRTAP19-8, TGM1, PPIF, PIK3R4, SCGB2A2, LASP1, HIGD1B, C5orf15, ZNF90, CCDC61, PARP14, IL31RA, LEMD2, NDUFAF2, CABS1, CD1C, ODF1,
LAMB4, LY75, SPAG8, CDH17, S100A8, ZNF641, NEUROD4, ADAM2, BFSP2, SCN8A, DCLRE1A, IGLON5, MTHFD2L, HEBP1, LYPD6, CTSS, SLC39A14, ZNF664, NT5C2, CBX5, SUOX, ATAD1, CEP250, RBM18, TSPAN18,
SERPINA3, LDHA, FOXN3, FCRL1, C1D, CFAP53, HOXB2, HERPUD2, ADAMTS3, FRMPD1, ZNF140, GPAT2, OCIAD2, ANAPC13, KYNU, CYP26B1, CEP57L1, PSMB11, TNFRSF10C, UBAC2, CAMKV, SETD4, ERICH3, GLT6D1, CCNP,
POLH, CYP2R1, CALHM2, PPP2R5E, KCNIP3, EFCAB13, TEDC1, SGCA, CDKN3, YPEL2, GABARAPL2, CCDC136, IL1B, ALDH1A3, TRAPPC3L, DEFB119, PDCD10, RAB11A, RBM23, ATP2B1, SMURF1, ATF1, CASQ2, RASGRP4, H2BC14,
AFTPH, RNF11, H3-3B, ISCA1, CCDC191, DIABLO, KCTD15, NIPBL, MCCD1, ZNF354B, BTBD10, S100A1, CS, MTHFD1, MX2, GPRASP1, SAP25, ZNF143, DNAJC2, COL15A1, STXBP5L, BIN2, ASPH, PIAS3, FUT9,
CWC25, PACS1, FLOT2, GAPDHS, ASB17, SLC7A5, STARD10, DTHD1, SHBG, DAPP1, ABCB5, ALDOC, S100A11, ACER1, GBE1, TUBD1, PPP1CC, PLSCR5, CALR, LYVE1, HORMAD2, ELMOD3, PON1, XRRA1, KLHL18,
CSRP2, LRRC42, SEMA3A, ST6GALNAC1, IFIH1, LENG1, CD109, ZG16B
